Organism: Mus musculus
Source: MSigDB 2026.2.Mm, Mammalian Phenotype Ontology

Members (5):
- Add2 (adducin 2)
- Egfr (epidermal growth factor receptor)
- Gpr37l1 (G protein-coupled receptor 37-like 1)
- Mus81 (MUS81 structure-specific endonuclease subunit)
- Thbs1 (thrombospondin 1)

Gene set: MP_ABNORMAL_PULSE_PRESSURE
anomaly in the difference between systolic and diastolic blood pressure
Exact source: MP:0003882
